RING1 (ring finger protein 1) (part 4 of 4)
Homo sapiens, TFLink, small- and large-scale evidence

Targets, continued:
SIM2, SIMC1, SIN3A, SINHCAF, SIPA1L1, SIPA1L2, SIPA1L3, SIRAL1, SIRAL2, SIRPA, SIRPB1, SIRPB2, SIRT1, SIRT2, SIRT3, SIRT4, SIRT5, SIRT6, SIRT7, SIT1, SIVA1, SIX1, SIX2, SIX3, SIX6,
SKA2, SKA3, SKAP1, SKAP2, SKI, SKIC2, SKIC3, SKIC8, SKIDA1, SKIL, SKOR2, SKP1, SKP2, SLA, SLA2, SLAIN1, SLAIN2, SLAMF1, SLAMF7, SLAMF8, SLAMF9, SLBP, SLC10A4, SLC11A1, SLC11A2,
SLC12A1, SLC12A2, SLC12A3, SLC12A4, SLC12A5, SLC12A6, SLC12A7, SLC12A8, SLC12A9, SLC13A2, SLC13A3, SLC13A4, SLC13A5, SLC14A1, SLC15A2, SLC15A3, SLC15A4, SLC16A1, SLC16A10, SLC16A12, SLC16A2, SLC16A3, SLC16A5, SLC16A6, SLC16A7,
SLC16A9, SLC17A3, SLC17A5, SLC17A7, SLC17A8, SLC18A1, SLC18B1, SLC19A1, SLC19A2, SLC19A3, SLC1A2, SLC1A3, SLC1A4, SLC1A5, SLC1A6, SLC20A1, SLC20A2, SLC22A1, SLC22A11, SLC22A12, SLC22A14, SLC22A15, SLC22A17, SLC22A2, SLC22A23,
SLC22A31, SLC22A4, SLC22A5, SLC22A6, SLC22A7, SLC22A8, SLC23A1, SLC23A2, SLC24A1, SLC24A4, SLC24A5, SLC25A1, SLC25A11, SLC25A12, SLC25A13, SLC25A14, SLC25A16, SLC25A18, SLC25A19, SLC25A21, SLC25A23, SLC25A24, SLC25A25, SLC25A26, SLC25A28,
SLC25A29, SLC25A3, SLC25A30, SLC25A32, SLC25A33, SLC25A35, SLC25A36, SLC25A37, SLC25A39, SLC25A4, SLC25A40, SLC25A43, SLC25A44, SLC25A46, SLC25A48, SLC25A51, SLC25A52, SLC26A10P, SLC26A11, SLC26A2, SLC26A7, SLC26A9, SLC27A1, SLC27A2, SLC27A3,
SLC27A4, SLC27A5, SLC27A6, SLC28A1, SLC28A2, SLC28A3, SLC29A1, SLC29A2, SLC29A3, SLC29A4, SLC2A1, SLC2A10, SLC2A11, SLC2A13, SLC2A14, SLC2A4, SLC2A4RG, SLC2A6, SLC2A8, SLC2A9, SLC30A1, SLC30A10, SLC30A3, SLC30A4, SLC30A5,
SLC30A6, SLC30A8, SLC31A2, SLC33A2, SLC34A2, SLC35A1, SLC35A2, SLC35A3, SLC35A4, SLC35A5, SLC35B1, SLC35B2, SLC35B3, SLC35B4, SLC35C1, SLC35D1, SLC35D2, SLC35D4, SLC35E1, SLC35E2A, SLC35E2B, SLC35E3, SLC35E4, SLC35F1, SLC35F2,
SLC35F3, SLC35F4, SLC35F5, SLC35G1, SLC35G2, SLC35G4, SLC35H1, SLC36A1, SLC36A2, SLC36A3, SLC36A4, SLC37A1, SLC37A3, SLC38A1, SLC38A10, SLC38A12, SLC38A2, SLC38A3, SLC38A4, SLC38A6, SLC38A7, SLC38A9, SLC39A1, SLC39A10, SLC39A11,
SLC39A12, SLC39A13, SLC39A14, SLC39A3, SLC39A5, SLC39A6, SLC39A7, SLC39A8, SLC39A9, SLC3A1, SLC3A2, SLC41A1, SLC41A2, SLC41A3, SLC43A1, SLC43A2, SLC43A3, SLC44A1, SLC44A2, SLC44A3, SLC44A4, SLC45A1, SLC45A2, SLC45A3, SLC45A4,
SLC46A1, SLC46A2, SLC46A3, SLC47A1, SLC47A2, SLC48A1, SLC49A4, SLC4A1, SLC4A10, SLC4A11, SLC4A1AP, SLC4A2, SLC4A3, SLC4A5, SLC4A7, SLC4A8, SLC50A1, SLC51A, SLC52A2, SLC52A3, SLC5A1, SLC5A2, SLC5A3, SLC5A6, SLC5A7,
SLC5A9, SLC60A1, SLC60A2, SLC61A1, SLC66A1, SLC66A1LP, SLC66A2, SLC66A3, SLC67A1, SLC67A1-AS, SLC67A2, SLC68A1, SLC6A1, SLC6A11, SLC6A12, SLC6A13, SLC6A15, SLC6A17, SLC6A2, SLC6A20, SLC6A4, SLC6A6, SLC6A7, SLC6A8, SLC6A9,
SLC71A1, SLC71A2, SLC71A3P, SLC7A1, SLC7A14, SLC7A2, SLC7A5, SLC7A6, SLC7A6OS, SLC7A7, SLC7A8, SLC7A9, SLC8A1, SLC8A3, SLC8B1, SLC9A1, SLC9A4, SLC9A5, SLC9A6, SLC9A8, SLC9B1, SLC9B2, SLC9D1, SLCO1A2, SLCO1B3,
SLCO2B1, SLCO3A1, SLCO4C1, SLCO6A1, SLF1, SLF2, SLFN11, SLFN12, SLFN12L, SLFN13, SLFNL1, SLIRP, SLIRP-OT1, SLIT1, SLIT2, SLIT3, SLK, SLMAP, SLPI, SLTM, SLU7, SLX9, SMAD2, SMAD3, SMAD4,
SMAD5, SMAD6, SMAD7, SMAGP, SMAP2, SMARCA1, SMARCA2, SMARCA4, SMARCA5, SMARCAD1, SMARCAL1, SMARCB1, SMARCC1, SMARCC2, SMARCD1, SMARCD2, SMARCD3, SMARCE1, SMC1A, SMC1B, SMC2, SMC3, SMC4, SMC5, SMC6,
SMCHD1, SMCO4, SMG1, SMG5, SMG6, SMG7, SMG9, SMIM1, SMIM10, SMIM10L1, SMIM14, SMIM15, SMIM19, SMIM20, SMIM22, SMIM23, SMIM24, SMIM26, SMIM29, SMIM30, SMIM32, SMIM35, SMIM36, SMIM5, SMIM7,
SMIM8, SMNDC1, SMO, SMOC1, SMOX, SMPD1, SMPD2, SMPD4, SMPDL3A, SMU1, SMUG1, SMURF1, SMURF2, SMYD1, SMYD2, SMYD3, SMYD4, SMYD5, SNAI1, SNAI2, SNAI3, SNAP23, SNAP25, SNAP29, SNAP91,
SNAPC1, SNAPC2, SNAPC3, SNAPC4, SNCA, SNCAIP, SNCB, SND1, SNED1, SNF8, SNN, SNORC, SNPH, SNRK, SNRNP200, SNRNP25, SNRNP27, SNRNP35, SNRNP40, SNRNP48, SNRNP70, SNRPA, SNRPA1, SNRPB2, SNRPC,
SNRPD1, SNRPD3, SNRPE, SNRPF, SNRPG, SNRPN, SNTA1, SNTB1, SNTB2, SNTG1, SNTG2, SNU13, SNUPN, SNW1, SNX1, SNX10, SNX11, SNX13, SNX15, SNX16, SNX18, SNX19, SNX20, SNX21, SNX22,
SNX24, SNX25, SNX29, SNX3, SNX30, SNX31, SNX33, SNX4, SNX5, SNX6, SNX7, SNX8, SNX9, SOAT1, SOBP, SOCS2, SOCS3, SOCS4, SOCS5, SOCS6, SOCS7, SOD1, SOD2, SOD3, SOFU1,
SOHLH2, SON, SORBS1, SORBS3, SORCS1, SORCS2, SORCS3, SORD, SORL1, SORT1, SOS1, SOS2, SOSTDC1, SOWAHA, SOWAHC, SOX10, SOX12, SOX13, SOX15, SOX17, SOX18, SOX2, SOX21, SOX30, SOX5,
SOX6, SOX7, SP1, SP100, SP110, SP140, SP2, SP3, SP5, SP6, SP7, SP8, SPA17, SPAAR, SPACA3, SPACA5, SPACA6, SPACA7, SPACA9, SPAG1, SPAG16, SPAG17, SPAG4, SPAG5, SPAG6,
SPAG7, SPAG8, SPAG9, SPART, SPATA1, SPATA13, SPATA16, SPATA17, SPATA2, SPATA22, SPATA24, SPATA3, SPATA31A6, SPATA31G1, SPATA32, SPATA33, SPATA4, SPATA6, SPATA6L, SPATA9, SPATC1, SPATC1L, SPATS1, SPATS2, SPATS2L,
SPC24, SPC25, SPCS1, SPCS2, SPDEF, SPDL1, SPDYA, SPDYE4, SPECC1, SPECC1L, SPEF2, SPEG, SPEM1, SPG11, SPG21, SPG7, SPHK1, SPHKAP, SPICE1, SPIDR, SPIN1, SPIN3, SPINDOC, SPINK1, SPINK2,
SPINK4, SPINK9, SPINT1, SPINT2, SPIRE1, SPIRE2, SPMAP1, SPMAP2, SPMIP1, SPMIP3, SPMIP4, SPMIP5, SPMIP6, SPMIP8, SPMIP9, SPN, SPNS1, SPNS3, SPO11, SPOCD1, SPOCK1, SPOCK2, SPOCK3, SPON2, SPOP,
SPOPL, SPP1, SPPL3, SPR, SPRED1, SPRED2, SPRED3, SPRING, SPRR1A, SPRR1B, SPRR4, SPRTN, SPRY1, SPRY2, SPRY4, SPRYD3, SPRYD4, SPSB1, SPSB2, SPSB3, SPTAN1, SPTB, SPTBN1, SPTBN2, SPTBN4,
SPTLC1, SPTLC2, SPTSSA, SPTSSB, SPTY2D1, SQLE, SQOR, SQSTM1, SRA1, SRBD1, SRCAP, SRCIN1, SREBF2, SREK1, SREK1IP1, SRF, SRFBP1, SRGAP1, SRGAP2, SRGAP3, SRGN, SRI, SRM, SRP14, SRP19,
SRP54, SRP68, SRP72, SRP9, SRPK1, SRPK2, SRPRA, SRPRB, SRR, SRRD, SRRM1, SRRM2, SRRM3, SRRM4, SRRM5, SRRT, SRSF10, SRSF11, SRSF12, SRSF2, SRSF3, SRSF5, SRSF6, SRSF7, SRSF8,
SRSF9, SRXN1, SS18, SS18L1, SS18L2, SSB, SSBP1, SSBP2, SSBP3, SSBP4, SSC4D, SSH1, SSH2, SSNA1, SSPN, SSR1, SSR2, SSRP1, SST, SSTR2, SSTR3, SSU72, SSX2IP, ST13, ST18,
ST20, ST3GAL1, ST3GAL2, ST3GAL3, ST3GAL4, ST3GAL5, ST6GAL1, ST6GAL2, ST6GALNAC1, ST6GALNAC2, ST6GALNAC3, ST6GALNAC4, ST6GALNAC6, ST7, ST7L, ST8SIA1, ST8SIA4, ST8SIA5, ST8SIA6, STAB2, STAC, STAC3, STAG1, STAG3, STAM,
STAMBP, STAP2, STAR, STARD10, STARD13, STARD4, STARD5, STARD6, STARD7, STARD8, STARD9, STAT1, STAT2, STAT3, STAT4, STAT5A, STAT5B, STAT6, STAU1, STAU2, STC1, STC2, STEAP1, STEAP1B, STEAP2,
STEAP3, STEAP4, STIL, STIM1, STIM2, STIMATE, STIMATE-MUSTN1, STING1, STIP1, STK10, STK11, STK11IP, STK16, STK17A, STK17B, STK24, STK25, STK3, STK31, STK32A, STK32B, STK32C, STK33, STK35, STK36,
STK38L, STK40, STKLD1, STMN1, STMN2, STMN3, STMND1, STMP1, STN1, STOML1, STOML2, STON1, STON2, STOX1, STOX2, STPG1, STPG2, STPG4, STRA6, STRADA, STRADB, STRBP, STRIP1, STRIP2, STRN,
STRN3, STRN4, STT3A, STT3B, STUM, STX10, STX11, STX16, STX18, STX1A, STX1B, STX2, STX3, STX4, STX5, STX6, STX7, STX8, STXBP1, STXBP2, STXBP3, STXBP4, STXBP5, STXBP5L, STXBP6,
STYK1, STYX, STYXL2, SUB1, SUCLA2, SUCLG1, SUCLG2, SUCO, SUDS3, SUFU, SUGCT, SUGP2, SULF1, SULF2, SULT1A1, SULT1A2, SULT1C4, SULT4A1, SULT6B1, SUMF1, SUMF2, SUMO1, SUMO2, SUMO4, SUN1,
SUN2, SUN3, SUOX, SUPT16H, SUPT20H, SUPT3H, SUPT4H1, SUPT5H, SUPT6H, SUPT7L, SUPV3L1, SURF1, SURF4, SUSD1, SUSD4, SUSD5, SUSD6, SUV39H2, SUZ12, SV2A, SV2B, SV2C, SVBP, SVEP1, SVIL,
SVIP, SVOP, SVOPL, SWI5, SWT1, SYBU, SYCE1, SYCE1L, SYCE2, SYCN, SYCP1, SYCP2, SYCP2L, SYDE2, SYF2, SYK, SYMPK, SYN2, SYN3, SYNC, SYNCRIP, SYNDIG1, SYNDIG1L, SYNE1, SYNE2,
SYNE3, SYNE4, SYNGAP1, SYNGR1, SYNGR3, SYNGR4, SYNJ1, SYNJ2, SYNJ2BP, SYNJ2BP-COX16, SYNPO, SYNPO2, SYNPO2L, SYNPR, SYNRG, SYPL1, SYS1, SYS1-DBNDD2, SYSRN, SYT1, SYT10, SYT12, SYT13, SYT14, SYT16,
SYT17, SYT2, SYT3, SYT5, SYT7, SYT9, SYTL1, SYTL2, SYTL3, SYTL4, SYVN1, SZRD1, SZT2, TAB2, TAB3, TAC1, TAC3, TACC1, TACC2, TACC3, TACO1, TACR1, TACR2, TACR3, TADA1,
TADA2B, TAF10, TAF11, TAF12, TAF13, TAF15, TAF1A, TAF1B, TAF1D, TAF1L, TAF2, TAF3, TAF4, TAF4B, TAF5, TAF5L, TAF6, TAF6L, TAF7, TAF8, TAF9, TAFA2, TAFAZZIN, TAGLN, TAGLN2,
TAGLN3, TAL1, TALDO1, TAMALIN, TANC1, TANC2, TANGO2, TANGO6, TANK, TAOK1, TAOK2, TAOK3, TAP1, TAP2, TAPBP, TAPBPL, TAPT1, TARBP1, TARBP2, TARDBP, TARS1, TARS2, TARS3, TAS2R14, TAS2R41,
TAS2R5, TASOR, TASOR2, TAT, TATDN1, TATDN2, TATDN3, TAX1BP3, TBATA, TBC1D1, TBC1D10A, TBC1D10B, TBC1D13, TBC1D14, TBC1D15, TBC1D16, TBC1D17, TBC1D19, TBC1D2, TBC1D20, TBC1D22A, TBC1D23, TBC1D24, TBC1D26, TBC1D28,
TBC1D29P, TBC1D2B, TBC1D30, TBC1D31, TBC1D32, TBC1D4, TBC1D5, TBC1D7, TBC1D8, TBC1D9, TBC1D9B, TBCA, TBCB, TBCC, TBCCD1, TBCD, TBCE, TBCEL, TBCK, TBK1, TBKBP1, TBL1X, TBL1XR1, TBL2, TBL3,
TBP, TBPL1, TBPL2, TBR1, TBX10, TBX19, TBX20, TBX21, TBX4, TBX5, TBX6, TBXA2R, TBXAS1, TC2N, TCAF1, TCAIM, TCEA1, TCEA2, TCEA3, TCEAL4, TCEAL9, TCEANC2, TCERG1, TCF12, TCF19,
TCF20, TCF21, TCF24, TCF25, TCF4, TCF7, TCF7L1, TCF7L2, TCFL5, TCHHL1, TCHP, TCIRG1, TCL1A, TCL1B, TCN2, TCOF1, TCP1, TCP10L, TCP11, TCP11L1, TCP11L2, TCTN1, TCTN2, TCTN3, TDG,
TDH, TDP1, TDP2, TDRD1, TDRD10, TDRD12, TDRD15, TDRD3, TDRD5, TDRD6, TDRD7, TDRD9, TDRKH, TDRP, TEAD1, TEAD2, TEAD3, TEAD4, TEC, TECPR1, TECPR2, TECR, TECTA, TEDC1, TEF,
TEFM, TEKT1, TEKT2, TEKT3, TEKT4, TELO2, TEN1, TENM2, TENM3, TENM4, TENT2, TENT4A, TENT4B, TENT5A, TENT5C, TENT5D, TEP1, TERB1, TERB2, TERF1, TERF2, TERF2IP, TES, TESC, TESK1,
TESK2, TESMIN, TESPA1, TET1, TET2, TET3, TEX10, TEX101, TEX12, TEX14, TEX15, TEX19, TEX2, TEX22, TEX26, TEX261, TEX264, TEX28, TEX30, TEX35, TEX36, TEX38, TEX48, TEX53, TEX55,
TEX56P, TEX9, TFAM, TFAP2A, TFAP2C, TFAP2E, TFAP4, TFB2M, TFCP2, TFDP1, TFDP2, TFDP3, TFEB, TFG, TFIP11, TFPI, TFPI2, TFPT, TFR2, TFRC, TG, TGDS, TGFA, TGFB1, TGFB1I1,
TGFB2, TGFB3, TGFBI, TGFBR1, TGFBR2, TGFBR3, TGFBRAP1, TGIF1, TGIF2, TGM2, TGM3, TGM5, TGM7, TGS1, THADA, THAP1, THAP10, THAP11, THAP12, THAP2, THAP3, THAP4, THAP5, THAP7, THAP8,
THAP9, THBD, THBS1, THBS2, THBS3, THBS4, THEM4, THEM5, THEMIS2, THNSL1, THOC1, THOC3, THOC5, THOP1, THPO, THRA, THRAP3, THRB, THRSP, THSD1, THSD4, THSD7A, THTPA, THUMPD2, THUMPD3,
THY1, THYN1, TIA1, TIAL1, TIAM1, TIAM2, TICAM1, TICAM2, TIE1, TIFA, TIGAR, TIGD1, TIGD2, TIGD3, TIGD4, TIGD5, TIGD6, TIGD7, TIGIT, TIMELESS, TIMM10B, TIMM13, TIMM17A, TIMM22, TIMM23,
TIMM23B, TIMM29, TIMM44, TIMM8B, TIMM9, TIMP2, TINAGL1, TINCR, TINF2, TIPARP, TIPE1, TIPE3, TIPIN, TIPRL, TIRAP, TJAP1, TJP1, TJP2, TJP3, TK1, TK2, TKFC, TKT, TKTL1, TLCD1,
TLCD2, TLCD3A, TLCD3B, TLCD4, TLCD4-RWDD3, TLCD5, TLE1, TLE2, TLE3, TLE4, TLE5, TLE6, TLK1, TLK2, TLL1, TLL2, TLN1, TLN2, TLNRD1, TLR10, TLR4, TLR5, TLX1, TLX2, TLX3,
TM2D1, TM2D3, TM4SF1, TM4SF19, TM4SF20, TM4SF4, TM6SF1, TM7SF3, TM9SF1, TM9SF4, TMA7, TMBIM4, TMBIM6, TMC1, TMC2, TMC4, TMC5, TMC6, TMC7, TMCC1, TMCC2, TMCC3, TMCO1, TMCO5A, TMCO6,
TMED1, TMED10, TMED2, TMED3, TMED5, TMED6, TMED8, TMEFF1, TMEFF2, TMEM101, TMEM106A, TMEM106B, TMEM106C, TMEM109, TMEM11, TMEM116, TMEM117, TMEM120A, TMEM120B, TMEM121B, TMEM123, TMEM125, TMEM126A, TMEM127, TMEM128,
TMEM129, TMEM130, TMEM131, TMEM131L, TMEM132A, TMEM132B, TMEM132C, TMEM132D, TMEM132E, TMEM134, TMEM135, TMEM138, TMEM143, TMEM145, TMEM147, TMEM14A, TMEM14B, TMEM14C, TMEM150A, TMEM150B, TMEM150C, TMEM151B, TMEM156, TMEM158, TMEM160,
TMEM161A, TMEM161B, TMEM163, TMEM164, TMEM165, TMEM167A, TMEM167B, TMEM168, TMEM169, TMEM17, TMEM170A, TMEM170B, TMEM171, TMEM174, TMEM175, TMEM177, TMEM178A, TMEM178B, TMEM179, TMEM179B, TMEM18, TMEM182, TMEM183A, TMEM184A, TMEM184B,
TMEM184C, TMEM185A, TMEM185B, TMEM186, TMEM191C, TMEM192, TMEM196, TMEM198, TMEM200A, TMEM200B, TMEM200C, TMEM203, TMEM208, TMEM209, TMEM212, TMEM213, TMEM214, TMEM216, TMEM217, TMEM218, TMEM219, TMEM220, TMEM222, TMEM223, TMEM225B,
TMEM229A, TMEM229B, TMEM230, TMEM232, TMEM233, TMEM234, TMEM237, TMEM242, TMEM243, TMEM247, TMEM248, TMEM25, TMEM253, TMEM254, TMEM255B, TMEM256, TMEM256-PLSCR3, TMEM258, TMEM260, TMEM263, TMEM266, TMEM267, TMEM268, TMEM269, TMEM270,
TMEM271, TMEM272, TMEM273, TMEM275, TMEM33, TMEM35B, TMEM37, TMEM38A, TMEM38B, TMEM39A, TMEM39B, TMEM40, TMEM41A, TMEM41B, TMEM42, TMEM43, TMEM44, TMEM45A, TMEM45B, TMEM50A, TMEM50B, TMEM51, TMEM52B, TMEM54, TMEM59,
TMEM60, TMEM62, TMEM63A, TMEM63B, TMEM63C, TMEM64, TMEM65, TMEM67, TMEM68, TMEM70, TMEM72, TMEM74B, TMEM79, TMEM80, TMEM86A, TMEM87A, TMEM87B, TMEM89, TMEM8B, TMEM9, TMEM91, TMEM94, TMEM97, TMEM98, TMF1,
TMIGD3, TMOD1, TMOD2, TMOD3, TMOD4, TMPO, TMPRSS12, TMPRSS2, TMPRSS3, TMPRSS4, TMPRSS9, TMSB10, TMSB15A, TMSB15B, TMSB4X, TMSB4Y, TMTC2, TMTC3, TMTC4, TMUB1, TMUB2, TMX1, TMX2, TMX3, TMX4,
TNC, TNFAIP1, TNFAIP3, TNFAIP8, TNFRSF10A, TNFRSF10B, TNFRSF10C, TNFRSF11B, TNFRSF12A, TNFRSF13B, TNFRSF13C, TNFRSF1A, TNFRSF9, TNFSF10, TNFSF13, TNFSF13B, TNFSF14, TNFSF8, TNIK, TNIP1, TNIP2, TNK2, TNKS, TNKS2, TNN,
TNNI3, TNNI3K, TNNT1, TNNT2, TNNT3, TNPO1, TNPO2, TNPO3, TNR, TNRC18, TNRC6A, TNRC6B, TNRC6C, TNS1, TNS2, TNS3, TNXB, TOB1, TOB2, TOE1, TOGARAM1, TOGARAM2, TOLLIP, TOM1L1, TOMM20,
TOMM20L, TOMM22, TOMM40, TOMM40L, TOMM7, TONSL, TOP1, TOP1MT, TOP2A, TOP2B, TOP3A, TOP3B, TOP6BL, TOPAZ1, TOPBP1, TOPORS, TOR1A, TOR1AIP1, TOR1AIP2, TOR1B, TOR3A, TOX, TOX2, TOX3, TOX4,
TP53, TP53BP1, TP53BP2, TP53I13, TP53I3, TP53INP1, TP53INP2, TP53TG5, TPBGL, TPCN1, TPCN2, TPD52, TPD52L2, TPGS1, TPGS2, TPH2, TPI1, TPK1, TPM1, TPM2, TPM3, TPM4, TPMT, TPO, TPP1,
TPP2, TPPP, TPPP2, TPR, TPRA1, TPRG1, TPRG1L, TPRKB, TPRN, TPSG1, TPST1, TPST2, TPT1, TPTE, TRA2A, TRA2B, TRABD2B, TRAC, TRADD, TRAF1, TRAF2, TRAF3, TRAF3IP2, TRAF3IP3, TRAF4,
TRAF5, TRAF6, TRAIP, TRAJ6, TRAK1, TRAK2, TRAM1, TRAM1L1, TRAM2, TRANK1, TRAP1, TRAPPC1, TRAPPC10, TRAPPC12, TRAPPC13, TRAPPC14, TRAPPC2L, TRAPPC3, TRAPPC4, TRAPPC5, TRAPPC6A, TRAPPC6B, TRAPPC8, TRAPPC9, TRAV1-2,
TRAV18, TRAV22, TRAV3, TRAV4, TRAV6, TRAV8-6, TRBC1, TRBJ1-1, TRBJ1-2, TRBJ2-3, TRBJ2-4, TRBJ2-5, TRBJ2-6, TRBJ2-7, TRBV10-2, TRBV13, TRBV20OR9-2, TRBV23-1, TRBV3-1, TRBV4-1, TRBV4-2, TRBV5-3, TRBV5-5, TRBV5-6, TRBV5-7,
TRBV6-1, TRBV6-5, TRBV6-6, TRBV6-7, TRBV6-8, TRBV7-2, TRBV7-3, TRBV7-4, TRBV7-9, TRBV9, TRDMT1, TREM1, TREM2, TREML1, TREML2, TRERF1, TREX1, TRGJ1, TRGJP2, TRGV1, TRGV10, TRGV2, TRGV3, TRGV4, TRGV5,
TRGV8, TRHDE, TRIAP1, TRIB1, TRIB2, TRIB3, TRIM10, TRIM11, TRIM13, TRIM14, TRIM16, TRIM16L, TRIM17, TRIM2, TRIM23, TRIM24, TRIM25, TRIM26, TRIM27, TRIM28, TRIM29, TRIM3, TRIM31, TRIM33, TRIM35,
TRIM36, TRIM37, TRIM39, TRIM4, TRIM40, TRIM41, TRIM43B, TRIM45, TRIM46, TRIM47, TRIM5, TRIM50, TRIM52, TRIM54, TRIM55, TRIM56, TRIM58, TRIM59, TRIM6, TRIM6-TRIM34, TRIM62, TRIM64B, TRIM64C, TRIM66, TRIM68,
TRIM69, TRIM7, TRIM71, TRIM72, TRIM74, TRIM8, TRIM9, TRIML2, TRIO, TRIP10, TRIP11, TRIP12, TRIP13, TRIP4, TRIP6, TRIQK, TRIR, TRIT1, TRMO, TRMT1, TRMT10B, TRMT10C, TRMT11, TRMT112, TRMT1L,
TRMT2A, TRMT44, TRMT5, TRMT6, TRMT61B, TRMT9B, TRMU, TRNAU1AP, TRNP1, TRNT1, TRO, TROAP, TRPC1, TRPC3, TRPC4AP, TRPM1, TRPM2, TRPM3, TRPM4, TRPM6, TRPM7, TRPM8, TRPV1, TRPV2, TRPV3,
TRPV5, TRPV6, TRRAP, TRUB1, TRUB2, TSACC, TSC1, TSC2, TSC22D1, TSC22D2, TSC22D3, TSC22D4, TSEN15, TSEN2, TSEN34, TSEN54, TSFM, TSG101, TSGA10, TSHR, TSHZ1, TSHZ2, TSHZ3, TSKU, TSLIG1,
TSLIG2, TSLIG3A, TSLIG3B, TSLIG3C, TSLP, TSN, TSNAX, TSNAX-DISC1, TSNAXIP1, TSPAN1, TSPAN10, TSPAN11, TSPAN12, TSPAN14, TSPAN15, TSPAN18, TSPAN19, TSPAN2, TSPAN3, TSPAN31, TSPAN33, TSPAN5, TSPAN9, TSPEAR, TSPO,
TSPYL2, TSPYL5, TSPYL6, TSR1, TSR3, TSSC4, TSSK1B, TSSK3, TSSK4, TSSK6, TSTD1, TSTD2, TSTD3P, TTBK1, TTBK2, TTC1, TTC12, TTC13, TTC14, TTC17, TTC21A, TTC21B, TTC22, TTC23, TTC23L,
TTC24, TTC27, TTC28, TTC3, TTC31, TTC32, TTC33, TTC38, TTC39A, TTC39B, TTC39C, TTC4, TTC5, TTC6, TTC7A, TTC7B, TTC8, TTC9, TTC9C, TTF1, TTF2, TTI1, TTK, TTL, TTLL1,
TTLL10, TTLL11, TTLL12, TTLL13, TTLL2, TTLL3, TTLL4, TTLL5, TTLL6, TTLL7, TTLL9, TTN, TTPA, TTPAL, TTR, TTYH2, TTYH3, TUB, TUBA1A, TUBA1B, TUBA1C, TUBA4A, TUBA8, TUBB, TUBB1,
TUBB2B, TUBB3, TUBB4A, TUBB4B, TUBB6, TUBB8, TUBD1, TUBE1, TUBGCP2, TUBGCP3, TUBGCP4, TUBGCP5, TUBGCP6, TUFT1, TULP1, TULP2, TULP3, TULP4, TUNAR, TUSC1, TUSC3, TUT1, TUT4, TUT7, TVP23A,
TVP23B, TVP23C, TWF1, TWF2, TWIST1, TXLNA, TXLNB, TXN2, TXNDC12, TXNDC15, TXNDC16, TXNDC17, TXNDC5, TXNDC9, TXNIP, TXNL1, TXNL4A, TXNL4B, TXNRD1, TXNRD2, TXNRD3, TYK2, TYMS, TYRO3, TYSND1,
TYW1, TYW1B, TYW3, TYW5, TZMP1, U2AF2, U2SURP, UACA, UAP1, UAP1L1, UBA1, UBA5, UBA6, UBAC1, UBAC2, UBALD1, UBALD2, UBAP1, UBAP1L, UBAP2, UBAP2L, UBASH3B, UBC, UBE2B, UBE2C,
UBE2D1, UBE2D2, UBE2D3, UBE2D4, UBE2E1, UBE2E2, UBE2E3, UBE2F, UBE2F-SCLY, UBE2G1, UBE2G2, UBE2H, UBE2J1, UBE2K, UBE2L3, UBE2L5, UBE2L6, UBE2N, UBE2O, UBE2Q1, UBE2Q2, UBE2QL1, UBE2R2, UBE2S, UBE2T,
UBE2V1, UBE2V2, UBE2W, UBE2Z, UBE3A, UBE3B, UBE3C, UBE3D, UBE4A, UBE4B, UBFD1, UBIAD1, UBL4A, UBL7, UBLCP1, UBN1, UBN2, UBP1, UBQLN1, UBQLN4, UBR1, UBR2, UBR4, UBR5, UBR7,
UBTD2, UBTF, UBXN1, UBXN10, UBXN2A, UBXN2B, UBXN4, UBXN6, UBXN7, UBXN8, UCHL1, UCHL3, UCHL5, UCK1, UCK2, UCKL1, UCMA, UCN, UCP1, UCP2, UEVLD, UFC1, UFD1, UFM1, UFSP1,
UFSP2, UGCG, UGDH, UGGT1, UGP2, UGT1A4, UGT1A5, UGT1A6, UGT1A8, UGT2B7, UGT3A2, UHMK1, UHRF2, UIMC1, ULBP1, ULBP3, ULK2, ULK3, ULK4, UMAD1, UMOD, UMODL1, UMPS, UNC119, UNC119B,
UNC13B, UNC45A, UNC45B, UNC50, UNC5A, UNC5CL, UNC79, UNC80, UNC93A, UNC93B1, UNCX, UNG, UNK, UNKL, UPB1, UPF1, UPF3A, UPK1A, UPK1B, UPK2, UPK3B, UPK3BL1, UPP1, UQCC1, UQCC2,
UQCC3, UQCC6, UQCR10, UQCRC1, UQCRC2, UQCRH, UQCRQ, URAD, URB1, URB2, URGCP, URGCP-MRPS24, URM1, UROD, UROS, USB1, USF1, USF2, USH1C, USH1G, USP1, USP10, USP11, USP12, USP13,
USP14, USP15, USP16, USP18, USP19, USP2, USP20, USP21, USP22, USP24, USP25, USP28, USP3, USP30, USP31, USP33, USP34, USP35, USP36, USP37, USP38, USP39, USP4, USP40, USP41P,
USP42, USP43, USP44, USP45, USP47, USP48, USP49, USP5, USP50, USP53, USP54, USP6, USP6NL, USP7, USP8, USPL1, UTF1, UTP11, UTP14A, UTP15, UTP18, UTP20, UTP23, UTP25, UTP3,
UTP4, UTP6, UTRN, UTS2B, UVRAG, UVSSA, UXS1, UXT, VAC14, VAMP1, VAMP2, VAMP3, VAMP4, VAMP5, VAMP8, VANGL1, VANGL2, VAPA, VAPB, VARS1, VARS2, VASH1, VASH2, VASP, VAT1,
VAV1, VAV2, VAV3, VAX1, VCAN, VCL, VCP, VCPKMT, VDAC1, VDAC2, VDAC3, VDR, VEPH1, VEZF1, VEZT, VGF, VGLL2, VGLL3, VGLL4, VHL, VIL1, VIM, VIPAS39, VIPR1, VIPR2,
VIRMA, VKORC1, VKORC1L1, VLDLR, VMA12, VMA21, VMA22, VMP1, VOPP1, VPREB3, VPS11, VPS13A, VPS13B, VPS13C, VPS13D, VPS16, VPS18, VPS26A, VPS26B, VPS26C, VPS29, VPS33A, VPS33B, VPS35, VPS35L,
VPS36, VPS37A, VPS37C, VPS39, VPS41, VPS45, VPS4A, VPS4B, VPS50, VPS51, VPS52, VPS53, VPS54, VPS72, VPS8, VPS9D1, VRK1, VRK2, VRK3, VRTN, VSIG10, VSIG10L, VSIG8, VSIR, VSNL1,
VSTM2A, VSTM2L, VSTM4, VSTM5, VSX1, VSX2, VTA1, VTI1A, VTI1B, VWA3A, VWA3B, VWA5B2, VWA7, VWCE, VWDE, VWF, VXN, WAC, WAPL, WARS1, WARS2, WASF1, WASF2, WASF3, WASHC2A,
WASHC2C, WASHC3, WASHC4, WASHC5, WASL, WBP1, WBP1L, WBP2, WBP2NL, WBP4, WDCP, WDFY1, WDFY3, WDFY4, WDHD1, WDPCP, WDR1, WDR11, WDR12, WDR18, WDR19, WDR20, WDR24, WDR25, WDR26,
WDR27, WDR3, WDR31, WDR33, WDR35, WDR36, WDR37, WDR38, WDR41, WDR43, WDR44, WDR45B, WDR46, WDR48, WDR49, WDR5, WDR53, WDR54, WDR59, WDR6, WDR62, WDR7, WDR70, WDR72, WDR73,
WDR74, WDR76, WDR77, WDR81, WDR82, WDR86, WDR87, WDR89, WDR91, WDR93, WDSUB1, WDTC1, WEE1, WFDC1, WFDC12, WFDC13, WFDC2, WFDC3, WFDC5, WFDC8, WFS1, WHAMM, WHR1, WHRN, WIF1,
WIPF1, WIPF2, WIPI1, WIPI2, WLS, WNK2, WNK4, WNT1, WNT10A, WNT11, WNT2, WNT2B, WNT3, WNT4, WNT5A, WNT5B, WNT6, WNT7A, WNT7B, WNT8A, WNT9B, WRAP53, WRAP73, WRN, WRNIP1,
WSB1, WSB2, WSCD1, WSCD2, WTAP, WTIP, WWC1, WWC3, WWP1, WWP2, WWTR1, XAF1, XDH, XG, XKR4, XKR6, XKR7, XKR8, XKR9, XPNPEP1, XPNPEP3, XPO1, XPO4, XPO5, XPO6,
XPO7, XPOT, XRCC1, XRCC2, XRCC3, XRCC4, XRCC5, XRCC6, XRN1, XRN2, XRRA1, XTBD1, XXYLT1, XYLB, XYLT1, XYLT2, YAE1, YAF2, YAP1, YARS1, YARS2, YBEY, YBX1, YBX2, YBX3,
YDJC, YEATS2, YEATS4, YES1, YIF1A, YIF1B, YIPF1, YIPF2, YIPF3, YIPF4, YIPF5, YIPF6, YIPF7, YJU2, YJU2B, YKT6, YLPM1, YME1L1, YOD1, YPEL1, YPEL2, YPEL4, YPEL5, YRDC, YTHDC1,
YTHDC2, YTHDF1, YTHDF2, YTHDF3, YWHAE, YWHAG, YWHAH, YWHAQ, YWHAZ, YY1, YY1AP1, ZAR1, ZAR1L, ZBBX, ZBED1, ZBED3, ZBED4, ZBED5, ZBED6, ZBED8, ZBP1, ZBTB1, ZBTB10, ZBTB11, ZBTB12,
ZBTB14, ZBTB16, ZBTB17, ZBTB18, ZBTB20, ZBTB21, ZBTB25, ZBTB26, ZBTB3, ZBTB32, ZBTB33, ZBTB34, ZBTB35, ZBTB37, ZBTB38, ZBTB4, ZBTB40, ZBTB41, ZBTB43, ZBTB44, ZBTB45, ZBTB46, ZBTB49, ZBTB5, ZBTB6,
ZBTB7B, ZBTB7C, ZBTB8A, ZBTB8B, ZC2HC1A, ZC2HC1C, ZC3H10, ZC3H11A, ZC3H12A, ZC3H12C, ZC3H12D, ZC3H14, ZC3H15, ZC3H18, ZC3H4, ZC3H6, ZC3H7A, ZC3H8, ZC3HAV1, ZC3HC1, ZC4H2, ZCCHC14, ZCCHC17, ZCCHC2, ZCCHC24,
ZCCHC3, ZCCHC4, ZCCHC7, ZCCHC8, ZCCHC9, ZCRB1, ZCWPW1, ZCWPW2, ZDBF2, ZDHHC1, ZDHHC11, ZDHHC11B, ZDHHC13, ZDHHC14, ZDHHC16, ZDHHC17, ZDHHC18, ZDHHC19, ZDHHC2, ZDHHC20, ZDHHC21, ZDHHC23, ZDHHC24, ZDHHC3, ZDHHC4,
ZDHHC5, ZDHHC6, ZDHHC7, ZDHHC8, ZDHHC9, ZEB1, ZEB2, ZFAND1, ZFAND2A, ZFAND2B, ZFAND3, ZFAND4, ZFAND5, ZFAND6, ZFAT, ZFC3H1, ZFHX2, ZFHX3, ZFHX4, ZFP1, ZFP14, ZFP2, ZFP28, ZFP3, ZFP30,
ZFP37, ZFP41, ZFP62, ZFP64, ZFP69, ZFP69B, ZFP82, ZFP90, ZFP91, ZFP91-CNTF, ZFPL1, ZFPM1, ZFPM2, ZFR, ZFR2, ZFTA, ZFTRAF1, ZFY, ZFYVE1, ZFYVE16, ZFYVE21, ZFYVE26, ZFYVE27, ZFYVE28, ZGPAT,
ZHX1, ZHX1-C8orf76, ZHX2, ZHX3, ZIC1, ZIC2, ZIC4, ZIK1, ZKSCAN1, ZKSCAN2, ZKSCAN4, ZKSCAN5, ZKSCAN7, ZKSCAN8, ZMAT4, ZMAT5, ZMIZ1, ZMIZ2, ZMPSTE24, ZMYM1, ZMYM2, ZMYM3, ZMYM4, ZMYM5, ZMYM6,
ZMYND11, ZMYND12, ZMYND15, ZMYND19, ZMYND8, ZNF10, ZNF100, ZNF101, ZNF106, ZNF107, ZNF114, ZNF12, ZNF121, ZNF132, ZNF136, ZNF138, ZNF140, ZNF143, ZNF148, ZNF155, ZNF16, ZNF160, ZNF169, ZNF174, ZNF177,
ZNF18, ZNF180, ZNF181, ZNF182, ZNF184, ZNF19, ZNF195, ZNF2, ZNF20, ZNF200, ZNF202, ZNF205, ZNF207, ZNF211, ZNF212, ZNF213, ZNF214, ZNF217, ZNF219, ZNF22, ZNF221, ZNF222, ZNF223, ZNF224, ZNF226,
ZNF227, ZNF229, ZNF23, ZNF230, ZNF232, ZNF233, ZNF234, ZNF235, ZNF236, ZNF239, ZNF24, ZNF248, ZNF25, ZNF250, ZNF253, ZNF254, ZNF256, ZNF26, ZNF260, ZNF263, ZNF266, ZNF267, ZNF268, ZNF273, ZNF274,
ZNF276, ZNF277, ZNF280B, ZNF280C, ZNF280D, ZNF282, ZNF283, ZNF284, ZNF286A, ZNF292, ZNF3, ZNF30, ZNF300, ZNF302, ZNF311, ZNF317, ZNF318, ZNF319, ZNF32, ZNF321P, ZNF322, ZNF324B, ZNF326, ZNF333, ZNF334,
ZNF335, ZNF337, ZNF33A, ZNF33B, ZNF34, ZNF341, ZNF343, ZNF345, ZNF346, ZNF35, ZNF350, ZNF354B, ZNF354C, ZNF358, ZNF362, ZNF365, ZNF37A, ZNF382, ZNF383, ZNF384, ZNF385A, ZNF385C, ZNF385D, ZNF391, ZNF394,
ZNF395, ZNF396, ZNF397, ZNF398, ZNF404, ZNF407, ZNF408, ZNF410, ZNF414, ZNF415, ZNF418, ZNF419, ZNF420, ZNF423, ZNF425, ZNF426, ZNF428, ZNF430, ZNF431, ZNF432, ZNF436, ZNF438, ZNF44, ZNF440, ZNF441,
ZNF444, ZNF445, ZNF446, ZNF449, ZNF45, ZNF451, ZNF454, ZNF460, ZNF462, ZNF467, ZNF471, ZNF473, ZNF48, ZNF483, ZNF484, ZNF487, ZNF488, ZNF490, ZNF491, ZNF493, ZNF496, ZNF500, ZNF501, ZNF502, ZNF510,
ZNF512, ZNF512B, ZNF513, ZNF514, ZNF516, ZNF517, ZNF518A, ZNF518B, ZNF519, ZNF521, ZNF524, ZNF525, ZNF526, ZNF527, ZNF528, ZNF529, ZNF530, ZNF532, ZNF534, ZNF536, ZNF540, ZNF546, ZNF548, ZNF549, ZNF554,
ZNF555, ZNF557, ZNF558, ZNF559, ZNF560, ZNF561, ZNF562, ZNF566, ZNF567, ZNF568, ZNF569, ZNF57, ZNF570, ZNF571, ZNF572, ZNF573, ZNF574, ZNF575, ZNF578, ZNF579, ZNF580, ZNF581, ZNF582, ZNF583, ZNF584,
ZNF585A, ZNF585B, ZNF592, ZNF593, ZNF594, ZNF595, ZNF597, ZNF605, ZNF606, ZNF607, ZNF608, ZNF609, ZNF611, ZNF613, ZNF614, ZNF615, ZNF616, ZNF618, ZNF619, ZNF620, ZNF621, ZNF622, ZNF623, ZNF626, ZNF628,
ZNF629, ZNF630, ZNF638, ZNF639, ZNF641, ZNF644, ZNF648, ZNF652, ZNF655, ZNF66, ZNF662, ZNF664, ZNF668, ZNF669, ZNF670, ZNF670-ZNF695, ZNF672, ZNF675, ZNF677, ZNF678, ZNF680, ZNF682, ZNF683, ZNF684, ZNF687,
ZNF688, ZNF69, ZNF691, ZNF692, ZNF696, ZNF697, ZNF699, ZNF7, ZNF70, ZNF700, ZNF703, ZNF704, ZNF706, ZNF707, ZNF709, ZNF71, ZNF710, ZNF716, ZNF717, ZNF721, ZNF730, ZNF732, ZNF736, ZNF738, ZNF740,
ZNF747, ZNF750, ZNF75A, ZNF75D, ZNF76, ZNF761, ZNF763, ZNF765, ZNF766, ZNF768, ZNF77, ZNF770, ZNF771, ZNF773, ZNF774, ZNF775, ZNF777, ZNF778, ZNF780A, ZNF780B, ZNF781, ZNF782, ZNF785, ZNF786, ZNF789,
ZNF79, ZNF790, ZNF791, ZNF793, ZNF8, ZNF800, ZNF804B, ZNF81, ZNF813, ZNF814, ZNF816, ZNF821, ZNF827, ZNF83, ZNF830, ZNF836, ZNF839, ZNF84, ZNF841, ZNF844, ZNF845, ZNF846, ZNF850, ZNF853, ZNF862,
ZNF875, ZNF879, ZNF891, ZNF90, ZNF92, ZNF98, ZNFX1, ZNHIT1, ZNHIT3, ZNHIT6, ZNRD2, ZNRF1, ZNRF2, ZNRF3, ZP1, ZP3, ZPBP, ZPBP2, ZPR1, ZRANB3, ZRSR2P1, ZSCAN10, ZSCAN12, ZSCAN16, ZSCAN18,
ZSCAN2, ZSCAN21, ZSCAN22, ZSCAN23, ZSCAN25, ZSCAN26, ZSCAN29, ZSCAN30, ZSCAN31, ZSCAN32, ZSCAN5A, ZSCAN9, ZSWIM1, ZSWIM2, ZSWIM3, ZSWIM4, ZSWIM6, ZSWIM8, ZSWIM9, ZUP1, ZWILCH, ZWINT, ZXDC, ZYG11A, ZYX,
ZZEF1, ZZZ3
